Phenotype: normal replication fork arrest at rDNA repeats
Species: Schizosaccharomyces pombe
Database: PomBase single-locus phenotype annotations
Description: A cellular process phenotype observed in the vegetative growth phase of the life cycle in which replication fork arrest at sites within the eukaryotic rDNA repeat spacer is normal (i.e. indistinguishable from wild type).
Identifier: FYPO:0007205
Synonyms: normal replication fork arrest at rDNA repeats during vegetative growth; normal replication fork arrest at ribosomal DNA repeats
Parent terms: is a regulation phenotype during vegetative growth; is a DNA metabolism phenotype during vegetative growth; is a normal replication fork arrest

Genes whose perturbation gives this phenotype (1):
- reb1 (RNA polymerase I transcription termination factor/ RNA polymerase II transcription factor Reb1): reb1-156-504 (partial_amino_acid_deletion, Not assayed or wild type, gel electrophoresis) PMID:18794373; reb1-146-418 (partial_amino_acid_deletion, Not assayed or wild type, gel electrophoresis) PMID:18794373; reb1-146-504 (partial_amino_acid_deletion, Not assayed or wild type, gel electrophoresis) PMID:18794373; 2 more
